# CAMK4 (calcium/calmodulin dependent protein kinase IV)

Organism: Homo sapiens
Source: KEA3, ARCHS4.coexp library
Content: genes co-expressed with the kinase across public RNA-seq samples

Co-expressed genes (300):
CNKSR2, NELL2, LBH, SNAP25, ABLIM1, WDR82, KLF13, SCN8A, GPR174, GAS7, HPCAL4, SH3GL2, HERC1, ITPKB, SYNGR1, STMN3, DNM1, CBLN3, CADM3, HIVEP2, KCNT1, RAPGEF6, SEPTIN3, GRM5, PSD3,
ADAM22, CLSTN3, DGKB, SLC17A7, FYN, ACSL6, ABCD2, CADM2, CEND1, IDS, AKAP11, NRXN2, NDFIP1, SHC3, KIAA1549L, SYNE1, GIMAP5, GPR158, PHYHIP, GIMAP6, MAP2, SPTAN1, PRKACB, DNAJC6, RAB3C,
RAB6B, KBTBD11, ETS1, ENO2, CLASP2, TMOD2, SLC6A17, CNTNAP1, RAB11FIP4, VAMP2, ADGRB3, CPLX2, SGIP1, DLG4, CBX7, ZAP70, SARAF, PRKCB, CD6, NLRC3, TMEM89, CALM3, KCNC1, CYTH1, CA11,
PPP1R16B, SNPH, HSFY1P1, PSD, GIMAP1, CYLD, NCDN, RBL2, PFN4, RUNDC3A, FAT3, SYT11, DLGAP1, SCN2A, ATP2B2, GRIN1, CAMKK2, SPOCK2, GDI1, ST8SIA3, ADAM23, PIK3IP1, CARMIL2, ATP8A1, DOCK3,
MYT1L, TESPA1, FAM131B, GIMAP1-GIMAP5, FRMPD4, BCL11B, FRRS1L, CD28, GABRG2, AGAP2, RAPGEF5, DOCK10, ADCY1, CPLX1, GVINP1, APBA2, TRIM2, PPFIA4, KIF1A, RGS7BP, LONRF2, KCNAB1, BRSK1, PHF24, CD7,
KIF1B, UNC13C, JPH4, HSPB9, ATP1A3, PNMA8B, KCNA1, IKZF1, CALM1, SULT4A1, SYP, ATP8A2, PTPN5, PPP2R2C, SNCB, ITK, INPP4A, GABBR1, APBB1, FCMR, SYN2, CALN1, MGAT4A, RBFOX3, RGS7,
TUBB4A, ATM, KCNA2, MYO5A, PPP3R1, PDE3B, PAFAH1B1, KCNJ9, SLC12A5, GABRD, ARHGEF9, IPCEF1, RIMS3, CTNNA2, CAMK2B, EEIG1, RAB3A, KCNQ2, CACNA1E, PTPRC, KCNA4, JAKMIP1, SCAMP5, SLC8A2, OR6C65,
CLEC2D, SEMA4D, MAP1A, KIF5C, TIAM1, ARPP21, TMEM151B, KIF3C, GIMAP7, LEF1, IL7R, CYTIP, SUN2, CNTN1, SLC1A2, CD3E, GABRA4, ADAM11, MTURN, CYFIP2, KIF5A, SV2A, IL16, ZBTB18, RASGRF2,
PNMA2, AAK1, GIMAP4, RNF112, CAMK2A, MAPT, CLIP3, PEX5L, ZNF365, KALRN, NLRP1, FAM170B, CLCN4, TRAC, CDK5R1, MYCBP2, CD247, SCN2B, PREPL, NAPB, CHL1, S1PR1, NGEF, SYN1, RBFOX1,
GTSF1L, FUT9, PRRT2, SLC4A10, ANO3, STX1B, ITPR1, NDRG4, ZKSCAN7, GNAL, SNAP91, GABRA6, IQSEC3, PASK, SYT2, CLVS2, KIF21B, CDKN1B, GUCY1A2, DNM3, FAM90A1, PRR35, AK5, CDC42SE2, RPH3A,
GRIN2C, PI4KA, NCS1, EVL, TCF7, SV2B, KLF12, CAMK1D, MBP, GRM4, OPCML, P2RY10, NAP1L2, SPMIP10, RUFY3, GNAO1, RAPGEF4, DLG2, CBLN1, CD5, TLE5, RASGRP1, NMNAT2, RIPOR2, OLFM1,
GRIN2B, CACNB4, MAPK8IP2, PRKAR1B, FAIM2, HPCA, BSN, PACSIN1, STXBP1, MDGA1, RIMS1, TMC8, B3GAT1, AKT3, NSG2, PIK3R1, SCN4B, ATP2B3, TPPP, UNC13A, ATRNL1, DIRAS2, KIAA0513, BRSK2, ANK2
